Disease: microcephaly with or without chorioretinopathy, lymphedema, or mental retardation
Species: Danio rerio
Database: Alliance of Genome Resources disease annotations
Description: A syndrome characterized by variable expression of microcephaly, ocular disorders including chorioretinopathy, congenital lymphedema of the lower limbs, and mild to moderate intellectual disability.
Identifier: DOID:0060349
Synonyms: CDMMR syndrome; chorioretinal dysplasia-microcephaly-mental retardation syndrome; KIF11-RELATED CONDITION; KIF11-RELATED DISORDERS; lymphedema and retinal folds with ficrocephaly and microphthalmos; lymphedema and retinal folds with microcephaly and microphthalmos
Parent terms: is a autosomal dominant disease; is a intellectual disability; is a microcephaly; is a syndrome; is a lymphedema; is a Facies; is a Retinal Dysplasia
Evidence codes: IEA electronic annotation; TAS traceable author statement

Associated genes (1):
- kif11 (kinesin family member 11): implicated, TAS (uom131) PMID:41427784 | implicated via orthology, IEA based on KIF11 (Hsa)
